Pathway: BIOCARTA_CBL_PATHWAY
Species: Rattus norvegicus
Database: MSigDB C2, Enrichment Map gene sets
Note: members projected from human orthologs

Genes (11):
Sh3kbp1, Cbl, Grb2, Prkcb, Csf1r, Egfr, Egf, Met, Prkca, Pdgfra, Sh3glb1
